# negative regulation of epithelial cell proliferation involved in lung morphogenesis

Organism: Bos taurus
Source: Gene Ontology annotations
Aspect: biological process
Evidence codes: ISS sequence or structural similarity

Any process that stops, prevents or reduces the frequency, rate or extent of epithelial cell proliferation involved in lung morphogenesis.

Genes annotated directly (1):
- NFIB (nuclear factor I B): involved in, ISS

Identifier: GO:2000795
Parent terms: is a negative regulation of epithelial cell proliferation; is a regulation of epithelial cell proliferation involved in lung morphogenesis
Regulates: negatively regulates epithelial cell proliferation involved in lung morphogenesis
